GO term: response to reactive oxygen species
Species: Bos taurus
Database: Gene Ontology annotations
Description: Any process that results in a change in state or activity of a cell or an organism (in terms of movement, secretion, enzyme production, gene expression, etc.) as a result of a reactive oxygen species stimulus. Reactive oxygen species include singlet oxygen, superoxide, and oxygen free radicals.
Identifier: GO:0000302
Synonyms: response to active oxygen species; response to AOS; response to reactive oxidative species; response to reactive oxygen intermediate; response to ROI; response to ROS
Parent terms: is a response to oxidative stress; is a response to oxygen-containing compound
Child terms with annotated genes: response to oxygen radical (15); cellular response to reactive oxygen species (62); response to hydrogen peroxide (35)
Aspect: biological process
Evidence codes: IBA biological aspect of ancestor; IEA electronic annotation; ISS sequence or structural similarity

Genes annotated directly (10):
- APOD (apolipoprotein D): involved in, IBA; ISS
- COA8 (cytochrome c oxidase assembly factor 8): involved in, IEA; ISS
- FOXP3 (forkhead box P3): involved in, IEA
- HIF1A (hypoxia inducible factor 1 subunit alpha): involved in, IEA; ISS
- HYAL1 (hyaluronidase 1): involved in, IEA; ISS
- HYAL2 (hyaluronidase 2): involved in, ISS
- PJVK (pejvakin): involved in, IEA
- PRDX6 (peroxiredoxin 6): involved in, ISS
- PTPRN (protein tyrosine phosphatase receptor type N): involved in, ISS; IEA
- RLIG1 (RNA 5'-phosphate and 3'-OH ligase 1): involved in, IEA

Further genes annotated to more specific terms (65):
ZNF580, SIRT1, TNFAIP3, MAPK13, PRDX3, NQO1, PARK7, PRDX1, FKBP1B, RIPK1, SOD1, PLEKHA1, NET1, ECT2, TRPM2, ERCC6L2, PEX5, AMBP, FER, MT3, ANKZF1, HDAC6, MAPK7, APOA4, F1MNQ4,
TRPA1, ROMO1, CAT, RHOB, SOD3, PPEF2, ABL1, A0AAF6YHR7, PDK2, SRC, RIPK3, PRDX5, LRRK2, CYP1B1, A0AAF6YN83, NFE2L2, PRDX2, RELA, TET1, OSER1, SETX, TXNRD2, FOS, MMP3, FABP1,
CRYGD, PRKCD, MB, AQP1, CYGB, OGG1, ADPRS, EDN1, PEX12, IL6, UCP1, SOD2, GPX1, CCS, PPIF
